Organism: Homo sapiens
Source: DisGeNET, all sources
Class: Neoplastic Process

Score below 0.1, mostly text-mined (6):
- AQP4 (aquaporin 4)
- MKI67 (marker of proliferation Ki-67)
- TERT (telomerase reverse transcriptase)
- TP53 (tumor protein p53)
- MIB1 (MIB E3 ubiquitin protein ligase 1)
- BRIP1 (BRCA1 interacting DNA helicase 1)

Disease: Childhood Grade I Meningioma
UMLS: C2347760
